Organism: Mus musculus
Source: MSigDB 2026.2.Mm, Mammalian Phenotype Ontology

Members (220):
Abca4, Abcb5, Agpat3, Agtpbp1, Ahi1, Aipl1, Alcam, Alms1, Arl2bp, Arl3, Arl6, Arsg, Asic3, Asrgl1, Atf6, Atoh7, Atp1b2, Atp8a2, Atxn7, Bbs1, Bbs10, Bbs12, Bbs2, Bbs4, Bbs7,
Bmp4, Bsg, Bsn, C1qtnf5, Cabp4, Cacna1f, Cc2d2a, Ccdc66, Ccl2, Ccr2, Cct2, Cd36, Cd46, Cdkn1b, Cdkn2a, Cep250, Cep290, Cep78, Cerkl, Cfap418, Cfh, Chd7, Chm, Clcc1, Clcn2,
Clcn3, Clcn7, Cln3, Cln8, Cnga1, Cnga3, Cngb1, Cngb3, Cox14, Cpap, Crb1, Crocc, Crx, Ctnna1, Ctsd, Cwc27, Cx3cr1, Cyp4v3, Dnajc5, Dram2, Egflam, Elovl4, Eml1, Enkd1, Epg5,
Epor, Erc2, Ercc8, Fam151b, Fam161a, Fmr1, Fos, Foxn4, Fscn2, Gdf11, Gja10, Gnat1, Gnat2, Gnb3, Gngt1, Gnptab, Gpr75, Grk1, Gt(ROSA)26Sor, Guca1a, Gucy2e, Hkdc1, Hsp90aa1, Ift56, Impg1,
Impg2, Iqcb1, Irs2, Kcnb1, Kcnv2, Lamb2, Lca5, Ldlr, Lmo7, Lpcat1, Lrat, Lrp5, Lztfl1, Man2b1, Map3k1, Mapk8, Mdm1, Mef2d, Mertk, Mfrp, Mfsd2a, Mfsd8, Mir124a-1, Mir124a-1hg, Mirc35hg,
Mitf, Mpp4, Msi1, Mtnr1a, Myo7a, Naglu, Ndp, Neurod1, Ngfr, Nmnat1, Nphp1, Nphp4, Nr2e1, Nr2e3, Nrl, Ntrk2, Nxnl1, Nxnl2, Oat, Opn1sw, Otx2, Pank2, Pax6, Pcare, Pde6a,
Pde6b, Pde6c, Pde6d, Pde6g, Pdgfb, Pex1, Pfdn5, Pnpla2, Ppargc1a, Ppt1, Prcd, Prkcq, Prom1, Prph2, Ptpn6, Rab28, Rbp1, Rbp3, Rbp4, Rd3, Rdh12, Rdh13, Reep6, Rho, Rlbp1,
Rom1, Rorb, Rp1, Rp1l1, Rp2, Rpe65, Rpgr, Rpgrip1, Rras2, Rs1, Rtbdn, Sag, Samd7, Sdccag8, Sema4a, Sirt1, Slc24a1, Slc4a7, Slc6a6, Slc7a14, Sod2, Spata7, Stra6, Syne2, Thrb,
Tlcd3b, Tlr4, Tmem135, Tmem138, Trp53bp2, Ttc8, Ttll3, Ttll5, Tub, Tubgcp4, Tulp1, Tyr, Ubb, Uchl3, Ush2a, Usp45, Vldlr, Wdr81, Whrn, Yap1

Set: MP_ABNORMAL_RETINA_PHOTORECEPTOR_LAYER_MORPHOLOGY
any structural anomaly of the photoreceptor layer
Exact source: MP:0003728
